BRF2 (BRF2 general transcription factor IIIB subunit)
Homo sapiens, ChEA3 tissue library, heart

Content: genes co-expressed with the factor in samples of this tissue

Co-expressed genes (300):
RSPH9, CNTD1, MMACHC, DEGS2, ATP6V1C2, MTATP8P1, B3GNT4, RPS28, CATSPERH, GTF2IRD1P1, C1orf56, TFAP2A, RNASEK-C17orf49, AC009245.3, P2RY11, POU5F1B, RAD9A, HOXA13, SH2D7, NACA4P, CAPN12, DDTL, GATC, RSPO2, RP11-758I14.3,
CCDC74BP1, RP11-290O12.1, TBCA, FOXP3, RP11-341N2.5, TTC22, RPS19, CIMIP2A, P2RX5-TAX1BP3, CTD-2192J16.22, RPS27A, RPLP1, FOXQ1, FSCN3, RPL23AP57, RPS23, RPL17-C18orf32, PFDN4, CLDN10, RP11-468E2.2, EIF5AL1, S100Z, SLC19A1, SNRPB2, GPR37L1,
RPS14, ZBED2, CMTM7, EGFL8, NUDT17, GCC1, RPL37A, PITX1, CXCL14, EME1, CCDC152, GS1-393G12.13, PABPC3, AMZ2P1, APOC1P1, SYCE1L, RPL10AP6, CENATAC, CLDN22, B3GAT2, TXNDC17, AP000568.2, RPL23AP61, RP11-356M20.2, PRICKLE4,
RPL34, RPS2P7, CST4, CLEC1B, RPL31P11, LDLRAD2, MED15P9, KMO, RP11-312J18.5, SNX22, SNRPF, DOC2A, DLX5, HPCA, NKAIN4, ATP12A, GS1-309P15.4, NEUROD1, SLC30A8, HPGD, CABP7, RPL23AP31, RPL36A, PDZD7, RPL38,
RP11-561B11.2, ERN2, CRH, RPL12P13, RPA3, GPR83, DEFA6, TRMT112, DAQB-143M3.10, RP11-529J17.3, EGFL6, RP1-292B18.1, RPS2P55, PTRHD1, KLLN, CLUL1, PLD4, NAP1L1P3, RPL21P134, CENPW, RPS26, RP11-350G24.2, SPAG8, GPR87, COMMD6,
GGACT, XAGE2, NR1I3, PDGFA, SNRPG, PSMC1P10, RPL35A, GRIN3B, RPL23AP38, SEM1, NSA2, EIF2S2P3, DMRT1, C5orf63, RNF39, RP1-296G17.3, RPL37, EPSTI1, HMGN1P38, IL18BP, PROSER2, BEX5, RBIS, TVP23A, HMGB1P5,
S100A14, RP11-179A10.2, PRAC1, SYCP3, RP11-112J1.1, RPL31, LRRC75A, XXBAC-BCX105D18.9, SST, ZNF428, CCN6, RP11-435I10.4, CASKIN1, FIMP1, NSUN5P2, CNIH4, CAMLG, TMEM79, AL928654.7, ARSG, C1D, PPT2-EGFL8, TMA7, RP5-928E24.4, XCL1,
RP11-38O23.4, SPATS2L, GSTA3, FAM133DP, TOMM7, POMP, RPL41, POLR2E, CTB-96E2.2, SNRNP27, OXGR1, BOLA2, RP11-804M7.1, EIF2S2, GLCCI1, CETN3, PET100, AGBL5, PHYKPL, NEUROD2, DPP10, METTL5, UNC93A, CCNI2, TOMM20L,
SRP14, NECTIN4, NUCKS1P1, RP11-49K24.6, HOXD11, TMEM92, LSM8, GATA3, TMA16, DMRTA2, SPDYA, TOMM22, FRG1, ACOT4, IER3IP1, MIF4GD, PHLDA2, CTSE, LENG9, TREH, NOG, RPS27L, UBA52, SDR16C5, RP11-367E12.4,
FGF23, SERP1, AP4M1, TSEN34, RP11-366M4.1, GPR62, RPS3, TMEM229A, RP4-583P15.15, TNIP3, MCMDC2, CTC-479C5.12, SUPT3H, ECEL1P2, SETD6, MAGEA3, HSH2D, SLC4A5, DLX6, RPSAP48, FRG1DP, DPPA3, CHMP5, NSUN5, CYB5A,
RPS21, PTCD1, RPL27A, RP1-190J20.2, PIN4, CLVS1, CALY, BLOC1S2, NPC2, BLOC1S4, PAGE4, CTD-2062F14.2, PCDHA5, AJAP1, RP11-315D16.2, PCDH11Y, UQCC6, RPL36AL, TMEM200B, ZNF736P9Y, SLC6A15, SELENOH, ABT1, PCMTD1P7, CWC27,
SUMO2, RP11-1099M24.7, SERF1A, FGF20, PCDHA12, RPS6P12, TPM4P1, SNX6P1, NUFIP1, ARG2, GTF2H5, MRPL52, PRSS16, CALML4, CSTB, SMNDC1, AICDA, HINT1, CD72, NLRP8, PLAC8, NODAL, ORMDL2, EEF1A1P25, SMCO3
